Organism: Rattus norvegicus
Source: Gene Ontology annotations
Aspect: cellular component
Evidence codes: IEA electronic annotation

Genes annotated directly (1):
- Csf3 (colony stimulating factor 3): located in, IEA

GO term: endocytic vesicle lumen
The volume enclosed by the membrane of an endocytic vesicle.
Identifier: GO:0071682
Parent terms: is a intracellular organelle lumen; part of endocytic vesicle
